rRNA (adenine-N6,N6-)-dimethyltransferase activity
Arabidopsis thaliana, Gene Ontology annotations

Catalysis of the dimethylation of two adjacent adenine residues in a rRNA, using S-adenosyl-L-methionine as a methyl donor.

Identifier: GO:0000179
Synonyms: 18S rRNA dimethylase activity; dimethyladenosine transferase activity; S-adenosylmethionine-6-N', N'-adenosyl(rRNA) dimethyltransferase activity
Parent terms: is a N-methyltransferase activity; is a rRNA (adenine) methyltransferase activity
Aspect: molecular function
Evidence codes: IBA biological aspect of ancestor; IEA electronic annotation; IMP mutant phenotype

Genes annotated directly (3):
- PFC1 (Ribosomal RNA adenine dimethylase family protein): enables, IEA; IBA
- DIM1B (Ribosomal RNA adenine dimethylase family protein): enables, IEA; IBA
- DIM1A (Ribosomal RNA adenine dimethylase family protein): enables, IMP PMID:22829145; IEA; IBA
